Organism: Mus musculus
Source: MSigDB 2026.2.Mm, Mammalian Phenotype Ontology

Members (15):
- Cd109 (CD109 antigen)
- Chuk (conserved helix-loop-helix ubiquitous kinase)
- Dsg3 (desmoglein 3)
- Ikbkg (inhibitor of kappaB kinase gamma)
- Irf6 (interferon regulatory factor 6)
- Itgb4 (integrin beta 4)
- Krt10 (keratin 10)
- Krt2 (keratin 2)
- Lama3 (laminin, alpha 3)
- Pkp1 (plakophilin 1)
- Plcd1 (phospholipase C, delta 1)
- Ripk4 (receptor-interacting serine-threonine kinase 4)
- Runx2 (runt related transcription factor 2)
- Sav1 (salvador family WW domain containing 1)
- Tuft1 (tuftelin 1)

Gene list: MP_ABNORMAL_EPIDERMIS_SUPRABASAL_LAYER_MORPHOLOGY
any structural anomaly of the suprabasal layer of the epidermis
Exact source: MP:0001233
